Organism: Nakaseomyces glabratus CBS 138
Source: Candida Genome Database phenotype annotations

Genes whose perturbation gives this phenotype (1):
- GSH2 (glutathione synthase): null, classical genetics PMID:23455613

Phenotype: chronological lifespan: decreased
The number of days that a culture remains viable in stationary phase.
